# phosphatidylethanolamine catabolic process

Organism: Mus musculus
Source: Gene Ontology annotations
Aspect: biological process
Evidence codes: IDA direct assay; IEA electronic annotation; IMP mutant phenotype; ISO sequence orthology; ISS sequence or structural similarity

The chemical reactions and pathways resulting in the breakdown of phosphatidylethanolamine, any of a class of glycerophospholipids in which a phosphatidyl group is esterified to the hydroxyl group of ethanolamine.

Genes annotated directly (5):
- Pemt (phosphatidylethanolamine N-methyltransferase): involved in, ISO
- Pla2g15 (phospholipase A2, group XV): involved in, IDA PMID:16837646; IMP PMID:16880524
- Pla2g6 (phospholipase A2, group VI): involved in, ISS
- Plb1 (phospholipase B1): involved in, ISO; IEA
- Pnpla8 (patatin-like phospholipase domain containing 8): involved in, IEA; ISO

Identifier: GO:0046338
Synonyms: phosphatidylethanolamine breakdown; phosphatidylethanolamine catabolism; phosphatidylethanolamine degradation
Parent terms: is a phosphatidylethanolamine metabolic process; is a glycerophospholipid catabolic process
